Organism: Mus musculus (genes given as human orthologs)
Source: Harmonizome dataset MPO Gene-Phenotype Associations
Set type: phenotype
Association: gene-phenotype associations from phenotyping studies of knockout mice
Measurement: association by various assays depending on phenotype

Genes (19):
ANK1 ATP4A CP EXOC6 HMOX1 IL10 JAK1 KIT NCKAP1L PICALM SLC11A2 SLC40A1 SLC4A1 SPTA1 STEAP3 TAL1 TFRC TMPRSS6 UROS

Gene list: microcytic anemia
OMIM mapping confirmed by DO. [SN]. (Human Disease Ontology, DOID_11252)
Link: http://www.informatics.jax.org/searches/Phat.cgi?id=MP:0002810
